Organism: Homo sapiens
Source: Enrichr library Rummagene signatures
Set type: gene sets mined from supplementary tables of open-access papers
Resource: https://rummagene.com/

Labelled up (28):
REEP1 LIPE LIMCH1 ARMC10 GOLGA4 ITPRID2 CGN DHCR7 MFF LSR NUFIP2 MTFR1L RAB11FIP1 AHNAK PGRMC2 ABLIM1 NUMA1 DDB2 LARP7 ESYT2 CTNNB1 KLC4 GGT7 ZFYVE16 SMCR8
MAST2 EML3 REEP2

Gene set: PMC6328551-41467 2018 8004 MOESM4 ESM.xlsx-Function-Up Regulated With AMPK Substrate Motif Green Dots In Fig 2C
Study: PMC6328551
